RNA polymerase I preinitiation complex assembly
Xenopus laevis, Gene Ontology annotations

The formation of a large multiprotein-DNA complex that self-assembles on gene promoter through the sequential recruitment of the general initiation factors that compose the preinitiation complex (PIC) (which includes including UBF, SL1, RRN3 and TBP in human). The PIC engages RNA polymerase I on its DNA template strand and sparks polymerization of the first few RNA nucleotides.

Identifier: GO:0001188
Synonyms: RNA polymerase I transcriptional preinitiation complex assembly
Parent terms: is a transcription preinitiation complex assembly; part of transcription initiation at RNA polymerase I promoter
Aspect: biological process
Evidence codes: IEA electronic annotation; ISS sequence or structural similarity

Genes annotated directly (1):
- taf1b.L (TATA-box binding protein associated factor, RNA polymerase I, B L homeolog): acts upstream of or within, IEA; ISS
